Organism: Homo sapiens
Source: miEAA, NPInter mature

microRNAs (51):
hsa-miR-18b-3p, hsa-miR-3186-3p, hsa-miR-3131, hsa-miR-335-3p, hsa-miR-29c-3p, hsa-miR-7-1-3p, hsa-miR-26b-3p, hsa-miR-194-5p, hsa-miR-433-3p, hsa-miR-3074-3p, hsa-miR-154-3p, hsa-miR-138-2-3p, hsa-miR-561-3p, hsa-miR-758-3p, hsa-miR-30e-3p, hsa-miR-586, hsa-miR-323b-3p, hsa-miR-663b, hsa-miR-4276, hsa-miR-328-3p, hsa-miR-323a-3p, hsa-miR-144-3p, hsa-miR-338-3p, hsa-miR-1297, hsa-miR-613,
hsa-miR-29a-3p, hsa-miR-542-3p, hsa-miR-2115-3p, hsa-miR-30d-3p, hsa-miR-551b-3p, hsa-miR-4305, hsa-miR-1-3p, hsa-miR-455-3p, hsa-miR-206, hsa-miR-625-3p, hsa-miR-374b-3p, hsa-miR-26a-2-3p, hsa-miR-205-3p, hsa-miR-7-2-3p, hsa-miR-29b-2-5p, hsa-miR-4301, hsa-miR-30b-3p, hsa-miR-545-3p, hsa-miR-4328, hsa-miR-498-5p, hsa-miR-30a-3p, hsa-miR-1291, hsa-miR-302c-3p, hsa-miR-656-3p, hsa-miR-508-3p,
hsa-miR-487a-3p

microRNA set: FERMT2
